GO term: electron transfer flavoprotein complex
Species: Macaca mulatta
Database: Gene Ontology annotations
Description: A protein complex facilitating the electron transfer from an acyl-CoA molecule to ubiquinone via its flavin adenine dinucleotide (FAD) cofactor. Usually contains an alpha and a beta subunit and the structural cofactor adenosine monophosphate (AMP). Part of a system that oxidizes an acyl-CoA molecule and reduces ubiquinone and other acceptors in the electron transport system.
Identifier: GO:0045251
Synonyms: ETF complex
Parent terms: is a protein-containing complex; part of cytoplasm
Aspect: cellular component
Evidence codes: IEA electronic annotation

Genes annotated directly (2):
- ETFA (electron transfer flavoprotein subunit alpha): part of, IEA
- ETFB (electron transfer flavoprotein subunit beta): part of, IEA
